phosphodiesterase decapping endonuclease activity
Saccharomyces cerevisiae S288C, Gene Ontology annotations

Catalysis of the removal of the cap from an unmethylated 5'-end capped RNA resulting in the release of the entire cap structure (GpppN) and a 5' monophosphorylated RNA.

Identifier: GO:1990174
Parent terms: is a RNA endonuclease activity producing 5'-phosphomonoesters, hydrolytic mechanism
Aspect: molecular function
Evidence codes: IDA direct assay; IMP mutant phenotype

Genes annotated directly (2):
- DDP1 (polyphosphatase DDP1): enables, IDA PMID:23353937
- RAI1 (decapping nuclease): enables, IDA PMID:20802481; IMP PMID:20802481
